Organism: Mus musculus
Source: miEAA, GO Annotations indirect mature

microRNAs (26):
mmu-miR-181a-5p, mmu-miR-132-3p, mmu-miR-149-5p, mmu-miR-362-3p, mmu-miR-19b-3p, mmu-miR-758-3p, mmu-miR-324-3p, mmu-miR-466f-3p, mmu-miR-212-3p, mmu-miR-1193-5p, mmu-miR-804, mmu-miR-298-5p, mmu-miR-24-3p, mmu-miR-362-5p, mmu-miR-669f-3p, mmu-miR-1967, mmu-miR-329-3p, mmu-miR-582-5p, mmu-miR-467f, mmu-miR-709, mmu-miR-1839-5p, mmu-miR-379-5p, mmu-miR-26a-5p, mmu-miR-15a-5p, mmu-miR-301b-3p,
mmu-miR-466i-3p

microRNA set: vacuole (GO:0005773)
